Compounds and their targets, DrugCentral
Organism: Danio rerio

calcitriol: Vitamin D3 receptor A (vdra; pEC50 8.26; nuclear hormone receptor)
morphine: Mu opioid receptor-like OR2 (oprm1; pKi 6.73; gpcr)
morphine: Opioid receptor homologue (oprd1a; pKi 6.65; gpcr)
morphine: Opioid receptor, delta 1b (oprd1b; pKi 5.85; gpcr)
sorafenib: Vascular endothelial growth factor receptor 2 (kdr; pIC50 5.59; kinase)
zonisamide: Amine oxidase [flavin-containing] (mao; pKi 4.51; enzyme)
